microRNA set: USF1
Species: Homo sapiens
Database: miEAA, miRTarBase mature

microRNAs (4):
hsa-miR-149-5p hsa-miR-4668-5p hsa-miR-92b-3p hsa-miR-93-3p
